PMC5364060-NIHMS808256-supplement-supp table1.xlsx-ES Pathway Up - Genes-Estrogen Response Early
Homo sapiens, Enrichr library Rummagene signatures

Study: PMC5364060
Set type: gene sets mined from supplementary tables of open-access papers
Resource: https://rummagene.com/

Labelled up (40):
IGF1R, PTGES, PODXL, RHOD, SFN, DHRS3, TFAP2C, KRT19, TPBG, RHOBTB3, INHBB, ZNF185, KRT18, CA12, FRK, NCOR2, OVOL2, FLNB, CBFA2T3, CELSR2, NHERF1, TOB1, AR, ADD3, ELOVL5,
AFF1, ABHD2, NXT1, SOX3, TMEM164, FKBP5, SEC14L2, ISG20L2, LAD1, DHCR7, MSMB, ELF1, ADCY1, CANT1, CLDN7
